# ARX (aristaless related homeobox)

Organism: Homo sapiens
Source: TFLink, small- and large-scale evidence

Targets (4):
KDM5C, SHOX2, LMO1, PAX4
